Organism: Homo sapiens
Source: miEAA, miRPathDB KEGG mature

microRNAs (8):
- hsa-miR-550b-2-5p
- hsa-miR-223-3p
- hsa-miR-550a-3-5p
- hsa-miR-7161-3p
- hsa-miR-1271-3p
- hsa-miR-206
- hsa-miR-592
- hsa-miR-550a-5p

microRNA set: Nicotinate and nicotinamide metabolism
